microRNA set: GO0000976 transcription regulatory region sequence specific dna binding
Species: Mus musculus
Database: miEAA, miRWalk GO mature

microRNAs (20):
mmu-miR-26a-5p, mmu-miR-362-5p, mmu-miR-126a-3p, mmu-miR-124-3p, mmu-miR-134-5p, mmu-miR-297a-5p, mmu-miR-181a-5p, mmu-miR-31-5p, mmu-miR-34b-5p, mmu-miR-126a-5p, mmu-miR-9-5p, mmu-miR-200a-3p, mmu-miR-324-3p, mmu-miR-30e-5p, mmu-miR-7578, mmu-miR-145a-5p, mmu-miR-340-5p, mmu-miR-122-5p, mmu-miR-196a-5p, mmu-miR-141-3p
